TGFB2 (transforming growth factor beta 2)
Homo sapiens, LncTarD

Positively regulated targets (2):
- LNCRNA-ATB (lncRNA activated by TGF-beta): Gastric cancer, cell growth(+); PMID 28115163
- HOTAIR (HOX transcript antisense RNA): Posterior capsule opacification, cell viability(+);cell proliferation(+);cell migration(+);WNT/beta-catenin signaling pathway(+);epithelial to mesenchymal transition(+); PMID 30239553
